# SARS-CoV-2 targets host intracellular signalling and regulatory pathways

Organism: Homo sapiens
Source: Harmonizome dataset Reactome Pathways 2024
Set type: pathway
Association: protein-pathway associations from curated pathways
Measurement: association by literature curation

Genes (12):
AKT1, AKT2, AKT3, CAV1, PDPK1, SFN, YWHAB, YWHAE, YWHAG, YWHAH, YWHAQ, YWHAZ

Link: https://reactome.org/PathwayBrowser/#/R-HSA-9755779
